Myelokathexis
Homo sapiens, Human Phenotype Ontology gene annotations

Impaired egress of mature neutrophils from bone marrow causing neutropenia.

Identifier: HP:0031160
Parent terms: is a Abnormal granulocytopoietic cell morphology

Genes with this phenotype in their diseases (2):
- CXCR2 (C-X-C motif chemokine receptor 2): WHIM syndrome 2 (OMIM:619407, 3/6)
- CXCR4 (C-X-C motif chemokine receptor 4): WHIM syndrome 1 (OMIM:193670); WHIM syndrome (ORPHA:51636, very frequent)

Genes in whose patients this phenotype was looked for and not seen (1):
- ICOSLG (inducible T cell costimulator ligand): immunodeficiency 119 (OMIM:620825, 0/1)
